Organism: Caenorhabditis elegans
Source: Gene Ontology annotations
Aspect: biological process
Evidence codes: IMP mutant phenotype

Genes annotated directly (4):
- cccp-1 (CARD domain-containing protein): involved in, IMP PMID:24698274
- rund-1 (RUN domain-containing protein): involved in, IMP PMID:24698274
- tbc-8 (Rab GTPase-activating protein tbc-8): involved in, IMP PMID:22654674
- ric-19 (Resistance to inhibitors of cholinesterase protein 19): involved in, IMP PMID:19797081

GO term: dense core granule maturation
Steps required to transform a dense core granule generated at the trans-Golgi network into a fully formed and transmissible dense core granule. Dense core granule maturation proceeds through clathrin-mediated membrane remodeling events and is essential for efficient processing of cargo within dense core granules as well as for removing factors that might otherwise interfere with dense core granule trafficking and exocytosis.
Identifier: GO:1990502
Synonyms: dense core vesicle maturation
Parent terms: is a secretory granule maturation
